GO term: acetate transmembrane transporter activity
Species: Saccharomyces cerevisiae S288C
Database: Gene Ontology annotations
Description: Enables the transfer of acetate from one side of a membrane to the other. Acetate is the 2-carbon carboxylic acid ethanoic acid.
Identifier: GO:0015123
Parent terms: is a monocarboxylic acid transmembrane transporter activity
Aspect: molecular function
Evidence codes: IMP mutant phenotype

Genes annotated directly (1):
- ADY2 (Ady2p): enables, IMP PMID:14968426
